Organism: Homo sapiens
Source: Harmonizome dataset COSMIC Cell Line Gene CNV Profiles
Set type: cell line
Association: gene-cell line associations by copy number variation of gene across cell lines
Measurement: copy number variation by microarray

High copy number (2):
- HSPB9 (heat shock protein family B (small) member 9)
- KAT2A (lysine acetyltransferase 2A)

Low copy number (26):
- ARID1A (AT-rich interaction domain 1A)
- RHD (Rh blood group D antigen)
- SIGLEC5 (sialic acid binding Ig like lectin 5)
- ZNF705A (zinc finger protein 705A)
- FAM66A (family with sequence similarity 66 member A)
- SIGLEC14 (sialic acid binding Ig like lectin 14)
- LOC649352 (ubiquitin carboxyl-terminal hydrolase 17-like protein 2-like)
- IFNW1 (interferon omega 1)
- IFNA21 (interferon alpha 21)
- IFNA4 (interferon alpha 4)
- IFNA16 (interferon alpha 16)
- IFNA17 (interferon alpha 17)
- IFNA14 (interferon alpha 14)
- IFNA10 (interferon alpha 10)
- IFNA7 (interferon alpha 7)
- IFNA22P (interferon alpha 22, pseudogene)
- HCG4B (HLA complex group 4B)
- IFNA5 (interferon alpha 5)
- KLHL9 (kelch like family member 9)
- IFNA6 (interferon alpha 6)
- IFNA13 (interferon alpha 13)
- IFNA2 (interferon alpha 2)
- ALG1L2 (ALG1 chitobiosyldiphosphodolichol beta-mannosyltransferase like 2)
- IFNA8 (interferon alpha 8)
- IFNA1 (interferon alpha 1)
- IFNE (interferon epsilon)

Gene list: LB1047-RCC
